Gene set: skeletal muscle thin filament assembly
Species: Danio rerio
Database: FishEnrichr library Phenotype GeneRIF Predicted zscore
Set type: genes predicted for the term from their co-expression with genes already linked to it

Genes (88):
- actc2 (actin, alpha, cardiac muscle 2)
- actn3a (actinin alpha 3a)
- arxa (aristaless related homeobox a)
- ascl1b (achaete-scute family bHLH transcription factor 1b)
- atp1a2a (ATPase Na+/K+ transporting subunit alpha 2a)
- boc (BOC cell adhesion associated, oncogene regulated)
- cav1 (caveolin 1)
- cav3 (caveolin 3)
- cdh2 (cadherin 2, type 1, N-cadherin (neuronal))
- cdon (cell adhesion associated, oncogene regulated)
- chrnd (cholinergic receptor nicotinic delta subunit)
- col11a2 (collagen, type XI, alpha 2)
- col18a1a (collagen type XVIII alpha 1 chain a)
- col1a1b (collagen, type I, alpha 1b)
- col2a1a (collagen, type II, alpha 1a)
- col4a5 (collagen type IV alpha 5 chain)
- col4a6 (collagen, type IV, alpha 6)
- cxcl12b (C-X-C motif chemokine ligand 12b)
- dbx1b (developing brain homeobox 1b)
- dla (deltaA)
- dmd (dystrophin)
- dtnba (dystrobrevin, beta a)
- efemp2a (EGF-like fibulin extracellular matrix protein 2a)
- egfl6 (EGF like domain multiple 6)
- epha4a (eph receptor A4a)
- fabp1b.1 (fatty acid binding protein 1b, tandem duplicate 1)
- fgfr2 (fibroblast growth factor receptor 2)
- flncb (filamin C, gamma b (actin binding protein 280))
- fras1 (Fraser extracellular matrix complex subunit 1)
- frem3 (Fras1 related extracellular matrix 3)
- gamt (guanidinoacetate N-methyltransferase)
- gatm (glycine amidinotransferase (L-arginine:glycine amidinotransferase))
- gja2 (gap junction protein, alpha 2)
- gli1 (GLI family zinc finger 1)
- gpib (glucose-6-phosphate isomerase b)
- hoxb8a (homeobox B8a)
- hoxc9a (homeobox C9a)
- hoxd4a (homeobox D4a)
- hsp90aa1.1 (heat shock protein 90 alpha family class A member 1, tandem duplicate 1)
- isl2a (ISL LIM homeobox 2a)
- itgb1a (integrin subunit beta 1a)
- jam3b (junctional adhesion molecule 3b)
- lrrc39 (leucine rich repeat containing 39)
- macf1a (microtubule actin crosslinking factor 1a)
- mdka (midkine a)
- mef2ca (myocyte enhancer factor 2ca)
- meis1b (Meis homeobox 1 b)
- meis3 (myeloid ecotropic viral integration site 3)
- msrb3 (methionine sulfoxide reductase B3)
- mybpc2b (myosin binding protein Cb)
- myhz2 (myosin, heavy polypeptide 2, fast muscle specific)
- mylpfa (myosin light chain, phosphorylatable, fast skeletal muscle a)
- myo18aa (myosin XVIIIAa)
- myo18ab (myosin XVIIIA b)
- neurog1 (neurogenin 1)
- ngs (notochord granular surface)
- nkx6-1 (NK6 homeobox 1)
- nme2b.2 (NME/NM23 nucleoside diphosphate kinase 2b, tandem duplicate 2)
- notch3 (notch receptor 3)
- nr2f1a (nuclear receptor subfamily 2, group F, member 1a)
- pdlim7 (PDZ and LIM domain 7)
- plod1a (procollagen-lysine, 2-oxoglutarate 5-dioxygenase 1a)
- pou3f2b (POU class 3 homeobox 2b)
- ppp2r3a (protein phosphatase 2, regulatory subunit B'', alpha)
- prdm12b (PR domain containing 12b)
- ptch2 (patched 2)
- rapsn (receptor-associated protein of the synapse, 43kD)
- rpl22 (ribosomal protein L22)
- rpl22l1 (ribosomal protein L22-like 1)
- rpl36 (ribosomal protein L36)
- rpl5a (ribosomal protein L5a)
- sgca (sarcoglycan, alpha)
- slit3 (slit homolog 3 (Drosophila))
- smad1 (SMAD family member 1)
- smyd1a (SET and MYND domain containing 1a)
- smyd1b (SET and MYND domain containing 1b)
- smyhc1 (slow myosin heavy chain 1)
- stac3 (SH3 and cysteine rich domain 3)
- styxl2 (serine/threonine/tyrosine interacting like 2)
- tmod4 (tropomodulin 4 (muscle))
- tnni2a.4 (troponin I type 2a (skeletal, fast), tandem duplicate 4)
- tnnt2c (troponin T2c, cardiac)
- tnnt3a (troponin T type 3a (skeletal, fast))
- trim63a (tripartite motif containing 63a)
- unc45b (unc-45 myosin chaperone B)
- vdac2 (voltage-dependent anion channel 2)
- zeb1b (zinc finger E-box binding homeobox 1b)
- znf503 (zinc finger protein 503)
